Organism: Gallus gallus
Source: Gene Ontology annotations
Aspect: cellular component
Evidence codes: IBA biological aspect of ancestor

Genes annotated directly (1):
- P20763: part of, IBA

GO term: IgG immunoglobulin complex
A protein complex composed of two identical immunoglobulin heavy chains of an IgG isotype and two identical immunoglobulin light chains, held together by disulfide bonds. An IgG immunoglobulin complex may be embedded in the plasma membrane or present in the extracellular space, in mucosal areas or other tissues, or circulating in the blood or lymph.
Identifier: GO:0071735
Parent terms: is a immunoglobulin complex
